nuclear envelope organization (GO:0006998)
Drosophila melanogaster, FlyEnrichr library GO Biological Process GeneRIF Predicted zscore

Set type: genes predicted for the term from their co-expression with genes already linked to it

Genes (18):
- CoRest (CoRest)
- BubR1 (Bub1-related kinase)
- pds5 (precocious dissociation of sisters 5)
- Cap-D2 (CAP-D2 condensin subunit)
- Chro (Chromator)
- rod (rough deal)
- Spc105R (Spc105-related)
- rig (rigor mortis)
- cmet (CENP-meta)
- jumu (jumeau)
- Cenp-C (Centromeric protein-C)
- mu2 (mutator 2)
- nito (spenito)
- Klp67A (Kinesin-like protein at 67A)
- Ino80 (INO80 complex subunit)
- Sym (Symplekin)
- Nup358 (Nucleoporin 358kD)
- Sas-4 (Spindle assembly abnormal 4)
